# long-chain fatty acid catabolic process

Organism: Homo sapiens
Source: Harmonizome dataset GO Biological Process Annotations 2025
Set type: biological process
Association: gene-biological process associations from curated gene annotations
Measurement: association by literature curation

The chemical reactions and pathways resulting in the breakdown of long-chain fatty acids, a fatty acid with a chain length between C13 and C22. (Gene Ontology, GO_0042758)

Genes (8):
- AIG1 (androgen induced 1)
- CYP4F2 (cytochrome P450 family 4 subfamily F member 2)
- CYP4F3 (cytochrome P450 family 4 subfamily F member 3)
- ADTRP (androgen dependent TFPI regulating protein)
- GLYATL2 (glycine-N-acyltransferase like 2)
- ABCD1 (ATP binding cassette subfamily D member 1)
- CYP4F12 (cytochrome P450 family 4 subfamily F member 12)
- ACADL (acyl-CoA dehydrogenase long chain)

Link: http://amigo.geneontology.org/amigo/term/GO:0042758
